Organism: Homo sapiens
Source: miEAA, miRWalk Diseases mature

microRNAs (3):
- hsa-miR-29a-3p
- hsa-miR-31-5p
- hsa-miR-1-3p

microRNA set: Muscular Diseases
